Organism: Xenopus laevis
Source: Alliance of Genome Resources disease annotations
Evidence codes: IEA electronic annotation

Associated genes (6):
- gla.S (galactosidase alpha S homeolog): implicated via orthology, IEA based on GLA (Hsa)
- agt.S (angiotensinogen S homeolog): implicated via orthology, IEA based on AGT (Hsa)
- ace.L (angiotensin I converting enzyme L homeolog): implicated via orthology, IEA based on ACE (Hsa)
- vdr.L (vitamin D receptor L homeolog): implicated via orthology, IEA based on VDR (Hsa)
- vdr.S (vitamin D receptor S homeolog): implicated via orthology, IEA based on VDR (Hsa)
- agt.L (angiotensinogen L homeolog): implicated via orthology, IEA based on AGT (Hsa)

Disease: Fabry disease
A sphingolipidosis that is characterized by the buildup of globotriaosylceramide in the body's cells and has material basis in X-linked inherited mutations in the GLA gene, encoding alpha-galactosidase A, on chromosome Xq22.
Identifier: DOID:14499
Synonyms: alpha galactosidase A deficiency; alpha galactosidase A deficiency disease; alpha galactosidase deficiency; Anderson-Fabry disease; angiokeratoma corporis diffusum; angiokeratoma diffuse
Parent terms: is a X-linked monogenic disease; is a brain small vessel disease; is a sphingolipidosis
